Organism: Homo sapiens
Source: GeneSigDB
Tissue: Leukemia
Study organism: Human
Platform: Custom cDNA Array
Source paper: PMID 11733578, Figure51

Genes (4):
- CD52 (CD52 molecule)
- CD63 (CD63 molecule)
- ILK (integrin linked kinase)
- SET (SET nuclear proto-oncogene)

Signature: Leukemia_Rosenwald01_52genes
Figure 5. (A and B) Response of CLL subtype distinction genes during B cell activation.
